Gene list: hsa-miR-487b
Species: Homo sapiens
Database: Harmonizome dataset TargetScan Predicted Conserved microRNA Targets
Link: http://www.targetscan.org/cgi-bin/targetscan/vert_70/targetscan.cgi?mirg=hsa-miR-487b
Set type: microRNA
Association: target gene-microRNA associations predicted using conserved miRNA seed sequences
Measurement: association by computational motif search

Genes (14):
NRARP, KAT6B, EFHD2, NSMF, MAP2K4, EPHA3, ARK2C, LRP6, ZNF219, IRS1, PCDH7, PRKCA, POU2F1, PLXNB2
